Organism: Homo sapiens
Source: Human Phenotype Ontology gene annotations

Genes with this phenotype in their diseases (21):
- AIFM1 (apoptosis inducing factor mitochondria associated 1): severe X-linked mitochondrial encephalomyopathy (OMIM:300816)
- AUH (AU RNA binding methylglutaconyl-CoA hydratase): 3-methylglutaconic aciduria type 1 (ORPHA:67046, occasional)
- CLPB (ClpB family mitochondrial disaggregase): 3-methylglutaconic aciduria-neonatal cataract-neurologic involvement-congenital neutropenia syndrome (ORPHA:445038, frequent)
- CPT2 (carnitine palmitoyltransferase 2): Carnitine palmitoyl transferase II deficiency, neonatal form (ORPHA:228308, occasional)
- CSPP1 (centrosome and spindle pole associated protein 1): Joubert syndrome with Jeune asphyxiating thoracic dystrophy (ORPHA:397715, occasional)
- FDXR (ferredoxin reductase): multiple mitochondrial dysfunctions syndrome 9B (OMIM:620887, 3/6); Optic atrophy-ataxia-peripheral neuropathy-global developmental delay syndrome (ORPHA:543470, occasional)
- FOXP2 (forkhead box P2): childhood apraxia of speech (OMIM:602081)
- FTL (ferritin light chain): Neuroferritinopathy (ORPHA:157846, very frequent)
- GCDH (glutaryl-CoA dehydrogenase): Glutaryl-CoA dehydrogenase deficiency (ORPHA:25, very frequent)
- GSX2 (GS homeobox 2): diencephalic-mesencephalic junction dysplasia syndrome 2 (OMIM:618646, 2/2)
- HSD17B10 (hydroxysteroid 17-beta dehydrogenase 10): HSD10 disease, infantile type (ORPHA:391428, occasional)
- KIAA0586 (KIAA0586): Joubert syndrome with Jeune asphyxiating thoracic dystrophy (ORPHA:397715, occasional)
- NAXD (NAD(P)HX dehydratase): NAD(P)HX dehydratase deficiency (ORPHA:555402, occasional)
- PDHX (pyruvate dehydrogenase complex component X): Pyruvate dehydrogenase E3-binding protein deficiency (ORPHA:255182, occasional)
- PNPT1 (polyribonucleotide nucleotidyltransferase 1): Combined oxidative phosphorylation defect type 13 (ORPHA:319514, occasional)
- POLR3A (RNA polymerase III subunit A): Tremor-ataxia-central hypomyelination syndrome (ORPHA:447896, frequent)
- PRNP (prion protein (Kanno blood group)): Huntington disease-like 1 (ORPHA:157941, occasional)
- SLC19A3 (solute carrier family 19 member 3): biotin-responsive basal ganglia disease (OMIM:607483); Infantile spasms-psychomotor retardation-progressive brain atrophy-basal ganglia disease syndrome (ORPHA:263410, very frequent)
- SUCLA2 (succinate-CoA ligase ADP-forming subunit beta): mitochondrial DNA depletion syndrome, encephalomyopathic form with methylmalonic aciduria (OMIM:612073)
- TK2 (thymidine kinase 2): mitochondrial DNA depletion syndrome, myopathic form (OMIM:609560)
- TUBB3 (tubulin beta 3 class III): Cortical dysgenesis with pontocerebellar hypoplasia due to TUBB3 mutation (ORPHA:300570, occasional)

Further genes annotated to more specific terms (181):
ADH1C, TUBA1A, ASL, MT-TF, SLC25A46, GJA1, CMPK2, SAMHD1, COQ8A, GLI3, FA2H, SLC2A3, MT-ND4, SLC44A1, GNAS, COASY, NADK2, PPIB, KMT2B, MT-CO3, SLC30A10, IDH1, GBA1, SPG11, MT-TQ,
MT-CO2, COX15, JAM2, ATXN2, ABCB7, TREM2, DLAT, NR4A2, MYORG, PDE8B, AP1S2, TBP, AGO1, WDR45, MAPT, MECR, CYB5R3, DNAJC19, IMPDH2, CASR, RRP12, LONP1, NDUFS4, FBXO7, CST3,
HIBCH, MT-ND6, PDGFB, FAM111A, GTPBP2, RFT1, ESAM, ERCC8, MT-ATP6, ERCC4, ATXN3, MT-CO1, MICU1, MT-TT, PDSS2, MT-TS2, GNA11, SLC46A1, PANK2, RNASEH2C, VPS41, ATP13A2, OPHN1, CNTNAP1, LRRK2,
VPS13A, OPA1, ATXN8OS, TUBB, MT-ND2, LRRC7, DNM1L, NIT1, MFF, CAMSAP1, GFAP, SCO2, NUDT2, TBCK, TUBB2B, FASTKD2, IARS2, CYP27A1, MDGA2, MT-TV, VRK1, NANS, SUCLG1, MT-TW, DCX,
TACO1, SNCA, CP, MT-TH, TBCE, PDE10A, SNORD118, ISG15, MT-ND3, MMUT, TIMM8A, NAA60, ACVR1, NDUFS1, RAB32, GINS3, DENND5A, KCNQ2, ASNS, ASPA, FARS2, ALG2, PSMB9, RANBP2, VPS16,
PRKN, CA2, TYROBP, NUP62, RNU7-1, PSMB8, GFM1, GATA3, TREX1, HTT, MT-TL1, MT-TS1, NDUFAF5, NDUFAF6, JPH3, SLC20A2, RNASEH2B, GTPBP3, ADAR, CYP2U1, GLB1, C19orf12, NDE1, MT-ND1, LRPPRC,
IVD, NUP54, ETHE1, MT-TK, RNASEH2A, VPS11, ERCC3, HTRA1, EXOSC2, SERAC1, RBBP8, IFIH1, SNCAIP, PLA2G6, ERCC6, LSM11, POLR2A, NOTCH3, BSCL2, PSMG2, ZEB2, MRPL39, FTH1, MT-ND5, PDGFRB,
PDHA1, XPR1, CYB5A, GCH1, NEK1, ATR

Phenotype: Abnormal basal ganglia morphology
Abnormality of the basal ganglia.
Identifier: HP:0002134
Synonyms: Abnormality of the basal ganglia; Anomaly of the basal ganglia; Basal ganglia disease
Parent terms: is a Abnormal cerebral subcortex morphology
Child terms with annotated genes: Basal ganglia calcification (61); Abnormal globus pallidus morphology (27); Basal ganglia cysts (9); Basal ganglia gliosis (11); Cavitation of the basal ganglia (2); Symmetric T2-signal increase with T1-signal decrease in the putamen (1); Large basal ganglia (3); Bilateral basal ganglia lesions (12); Abnormal corpus striatum morphology (44); Basal ganglia necrosis (3); Small basal ganglia (15); Abnormal basal ganglia MRI signal intensity (43); Status cribrosum (1); Dysgenesis of the basal ganglia (5); Abnormal substantia nigra morphology (23); Neuronal loss in basal ganglia (5)
